GO term: regulation of establishment of planar polarity
Species: Bos taurus
Database: Gene Ontology annotations
Description: Any process that modulates the rate, frequency or extent of the establishment of planar polarity, the coordinated organization of groups of cells in a tissue, such that they all orient to similar coordinates.
Identifier: GO:0090175
Parent terms: is a regulation of animal organ morphogenesis
Regulates: regulates establishment of planar polarity
Aspect: biological process
Evidence codes: IEA electronic annotation

Genes annotated directly (2):
- PKHD1 (PKHD1 ciliary IPT domain containing fibrocystin/polyductin): involved in, IEA
- SAPCD2 (suppressor APC domain containing 2): involved in, IEA
